# ZFHX4

Organism: Homo sapiens
Source: miEAA, miRTarBase mature

microRNAs (27):
hsa-let-7b-5p, hsa-miR-128-3p, hsa-miR-15a-5p, hsa-miR-15b-5p, hsa-miR-16-5p, hsa-miR-183-5p, hsa-miR-195-5p, hsa-miR-19b-3p, hsa-miR-200b-3p, hsa-miR-200c-3p, hsa-miR-296-3p, hsa-miR-3161, hsa-miR-369-3p, hsa-miR-409-3p, hsa-miR-424-5p, hsa-miR-429, hsa-miR-4524a-5p, hsa-miR-4524b-5p, hsa-miR-497-5p, hsa-miR-5003-3p, hsa-miR-503-5p, hsa-miR-545-3p, hsa-miR-599, hsa-miR-646, hsa-miR-6838-5p,
hsa-miR-8084, hsa-miR-92a-3p
